Organism: Homo sapiens
Source: miEAA, GO Annotations indirect mature

microRNAs (748):
hsa-let-7a-2-3p, hsa-let-7a-5p, hsa-let-7b-5p, hsa-let-7c-3p, hsa-let-7c-5p, hsa-let-7d-5p, hsa-let-7e-5p, hsa-let-7f-2-3p, hsa-let-7f-5p, hsa-let-7g-3p, hsa-let-7g-5p, hsa-let-7i-5p, hsa-miR-1-3p, hsa-miR-1-5p, hsa-miR-100-5p, hsa-miR-101-3p, hsa-miR-101-5p, hsa-miR-106a-5p, hsa-miR-106b-3p, hsa-miR-106b-5p, hsa-miR-107, hsa-miR-10a-3p, hsa-miR-10a-5p, hsa-miR-1185-1-3p, hsa-miR-1185-2-3p,
hsa-miR-1200, hsa-miR-1207-5p, hsa-miR-122-5p, hsa-miR-1224-3p, hsa-miR-1225-3p, hsa-miR-1225-5p, hsa-miR-1226-3p, hsa-miR-1229-5p, hsa-miR-122b-5p, hsa-miR-1233-5p, hsa-miR-1234-3p, hsa-miR-1237-5p, hsa-miR-1238-3p, hsa-miR-1238-5p, hsa-miR-124-3p, hsa-miR-1244, hsa-miR-1245b-3p, hsa-miR-1248, hsa-miR-1252-3p, hsa-miR-1253, hsa-miR-1255a, hsa-miR-1255b-5p, hsa-miR-125a-5p, hsa-miR-125b-5p, hsa-miR-1260a,
hsa-miR-1260b, hsa-miR-1273h-3p, hsa-miR-1273h-5p, hsa-miR-1277-5p, hsa-miR-128-3p, hsa-miR-1285-5p, hsa-miR-129-1-3p, hsa-miR-129-2-3p, hsa-miR-129-5p, hsa-miR-1292-3p, hsa-miR-1296-3p, hsa-miR-1296-5p, hsa-miR-1297, hsa-miR-1298-5p, hsa-miR-1301-3p, hsa-miR-1303, hsa-miR-1304-5p, hsa-miR-1305, hsa-miR-130a-3p, hsa-miR-130b-3p, hsa-miR-130b-5p, hsa-miR-132-5p, hsa-miR-1321, hsa-miR-1324, hsa-miR-133a-3p,
hsa-miR-133b, hsa-miR-134-5p, hsa-miR-135a-3p, hsa-miR-137-3p, hsa-miR-139-5p, hsa-miR-140-3p, hsa-miR-140-5p, hsa-miR-141-5p, hsa-miR-142-3p, hsa-miR-142-5p, hsa-miR-143-3p, hsa-miR-144-3p, hsa-miR-145-5p, hsa-miR-1468-3p, hsa-miR-146a-5p, hsa-miR-148b-3p, hsa-miR-149-3p, hsa-miR-149-5p, hsa-miR-150-3p, hsa-miR-150-5p, hsa-miR-153-3p, hsa-miR-1538, hsa-miR-154-5p, hsa-miR-155-3p, hsa-miR-155-5p,
hsa-miR-15a-5p, hsa-miR-15b-5p, hsa-miR-16-1-3p, hsa-miR-16-5p, hsa-miR-17-3p, hsa-miR-17-5p, hsa-miR-181a-5p, hsa-miR-181b-5p, hsa-miR-181c-5p, hsa-miR-181d-5p, hsa-miR-182-5p, hsa-miR-183-3p, hsa-miR-185-5p, hsa-miR-186-3p, hsa-miR-186-5p, hsa-miR-187-5p, hsa-miR-1908-5p, hsa-miR-190a-3p, hsa-miR-1914-3p, hsa-miR-1915-3p, hsa-miR-192-5p, hsa-miR-193a-3p, hsa-miR-193b-3p, hsa-miR-194-5p, hsa-miR-196a-3p,
hsa-miR-196a-5p, hsa-miR-196b-5p, hsa-miR-197-3p, hsa-miR-19a-5p, hsa-miR-19b-1-5p, hsa-miR-19b-2-5p, hsa-miR-19b-3p, hsa-miR-200a-3p, hsa-miR-200a-5p, hsa-miR-200b-3p, hsa-miR-200c-3p, hsa-miR-202-3p, hsa-miR-203a-3p, hsa-miR-204-5p, hsa-miR-205-5p, hsa-miR-2052, hsa-miR-20a-3p, hsa-miR-20a-5p, hsa-miR-20b-5p, hsa-miR-21-5p, hsa-miR-210-3p, hsa-miR-211-3p, hsa-miR-211-5p, hsa-miR-2110, hsa-miR-2113,
hsa-miR-2115-3p, hsa-miR-2116-3p, hsa-miR-214-3p, hsa-miR-215-5p, hsa-miR-216a-3p, hsa-miR-216b-3p, hsa-miR-216b-5p, hsa-miR-217-5p, hsa-miR-218-2-3p, hsa-miR-218-5p, hsa-miR-219a-5p, hsa-miR-22-3p, hsa-miR-221-3p, hsa-miR-221-5p, hsa-miR-222-3p, hsa-miR-222-5p, hsa-miR-223-3p, hsa-miR-2277-5p, hsa-miR-2355-5p, hsa-miR-23a-3p, hsa-miR-23b-3p, hsa-miR-24-3p, hsa-miR-2467-3p, hsa-miR-25-3p, hsa-miR-2682-5p,
hsa-miR-26a-1-3p, hsa-miR-26a-5p, hsa-miR-26b-5p, hsa-miR-27a-3p, hsa-miR-27b-3p, hsa-miR-28-3p, hsa-miR-2909, hsa-miR-296-3p, hsa-miR-296-5p, hsa-miR-29a-3p, hsa-miR-29b-1-5p, hsa-miR-29b-3p, hsa-miR-29c-3p, hsa-miR-301a-3p, hsa-miR-301b-3p, hsa-miR-302a-3p, hsa-miR-302b-3p, hsa-miR-302c-3p, hsa-miR-302d-3p, hsa-miR-302e, hsa-miR-3065-3p, hsa-miR-3065-5p, hsa-miR-30a-3p, hsa-miR-30a-5p, hsa-miR-30b-3p,
hsa-miR-30b-5p, hsa-miR-30c-5p, hsa-miR-30d-3p, hsa-miR-30d-5p, hsa-miR-30e-3p, hsa-miR-31-3p, hsa-miR-31-5p, hsa-miR-3117-3p, hsa-miR-3118, hsa-miR-3120-3p, hsa-miR-3121-3p, hsa-miR-3123, hsa-miR-3127-3p, hsa-miR-3127-5p, hsa-miR-3128, hsa-miR-3135a, hsa-miR-3140-5p, hsa-miR-3143, hsa-miR-3144-3p, hsa-miR-3148, hsa-miR-3153, hsa-miR-3158-3p, hsa-miR-3162-3p, hsa-miR-3164, hsa-miR-3169,
hsa-miR-3170, hsa-miR-3173-3p, hsa-miR-3184-5p, hsa-miR-3189-3p, hsa-miR-3190-5p, hsa-miR-3191-5p, hsa-miR-3199, hsa-miR-32-3p, hsa-miR-32-5p, hsa-miR-320a-3p, hsa-miR-320b, hsa-miR-320c, hsa-miR-320d, hsa-miR-323b-3p, hsa-miR-324-3p, hsa-miR-324-5p, hsa-miR-326, hsa-miR-328-5p, hsa-miR-329-3p, hsa-miR-330-3p, hsa-miR-330-5p, hsa-miR-331-3p, hsa-miR-335-3p, hsa-miR-335-5p, hsa-miR-338-3p,
hsa-miR-339-5p, hsa-miR-33a-5p, hsa-miR-33b-3p, hsa-miR-33b-5p, hsa-miR-34a-3p, hsa-miR-34a-5p, hsa-miR-34b-5p, hsa-miR-34c-3p, hsa-miR-3529-3p, hsa-miR-3529-5p, hsa-miR-3606-3p, hsa-miR-361-3p, hsa-miR-361-5p, hsa-miR-3613-3p, hsa-miR-362-3p, hsa-miR-3622b-5p, hsa-miR-363-3p, hsa-miR-3646, hsa-miR-365a-3p, hsa-miR-365a-5p, hsa-miR-365b-5p, hsa-miR-3662, hsa-miR-3664-5p, hsa-miR-3666, hsa-miR-367-3p,
hsa-miR-3671, hsa-miR-3678-3p, hsa-miR-3681-3p, hsa-miR-3685, hsa-miR-3688-3p, hsa-miR-3688-5p, hsa-miR-3689a-3p, hsa-miR-3689b-3p, hsa-miR-3689c, hsa-miR-369-3p, hsa-miR-3691-5p, hsa-miR-3692-3p, hsa-miR-370-3p, hsa-miR-371b-5p, hsa-miR-372-3p, hsa-miR-373-3p, hsa-miR-373-5p, hsa-miR-374a-5p, hsa-miR-374b-5p, hsa-miR-375-3p, hsa-miR-376b-5p, hsa-miR-376c-5p, hsa-miR-378a-5p, hsa-miR-379-5p, hsa-miR-384,
hsa-miR-3911, hsa-miR-3912-5p, hsa-miR-3919, hsa-miR-3924, hsa-miR-3925-5p, hsa-miR-3927-5p, hsa-miR-3929, hsa-miR-3938, hsa-miR-3940-5p, hsa-miR-3941, hsa-miR-3973, hsa-miR-3978, hsa-miR-410-3p, hsa-miR-421, hsa-miR-423-3p, hsa-miR-423-5p, hsa-miR-4255, hsa-miR-4257, hsa-miR-4259, hsa-miR-4261, hsa-miR-4262, hsa-miR-4269, hsa-miR-4270, hsa-miR-4271, hsa-miR-4276,
hsa-miR-4282, hsa-miR-4286, hsa-miR-4287, hsa-miR-429, hsa-miR-4292, hsa-miR-4295, hsa-miR-4301, hsa-miR-4308, hsa-miR-4312, hsa-miR-4326, hsa-miR-4418, hsa-miR-4428, hsa-miR-4429, hsa-miR-4432, hsa-miR-4433a-5p, hsa-miR-4433b-3p, hsa-miR-4433b-5p, hsa-miR-4435, hsa-miR-4438, hsa-miR-4441, hsa-miR-4445-5p, hsa-miR-4446-3p, hsa-miR-4447, hsa-miR-4450, hsa-miR-4451,
hsa-miR-4458, hsa-miR-4465, hsa-miR-4468, hsa-miR-4472, hsa-miR-4474-3p, hsa-miR-4475, hsa-miR-4478, hsa-miR-448, hsa-miR-4480, hsa-miR-4481, hsa-miR-4484, hsa-miR-4488, hsa-miR-4493, hsa-miR-449a, hsa-miR-449c-5p, hsa-miR-4500, hsa-miR-4507, hsa-miR-4514, hsa-miR-451b, hsa-miR-452-5p, hsa-miR-4521, hsa-miR-4522, hsa-miR-4528, hsa-miR-4530, hsa-miR-4533,
hsa-miR-4536-5p, hsa-miR-454-3p, hsa-miR-4640-5p, hsa-miR-4645-3p, hsa-miR-4646-3p, hsa-miR-4649-5p, hsa-miR-4650-3p, hsa-miR-4651, hsa-miR-466, hsa-miR-4667-5p, hsa-miR-4668-5p, hsa-miR-4670-3p, hsa-miR-4672, hsa-miR-4685-3p, hsa-miR-4687-5p, hsa-miR-4688, hsa-miR-4691-5p, hsa-miR-4692, hsa-miR-4696, hsa-miR-4697-5p, hsa-miR-4698, hsa-miR-4699-3p, hsa-miR-4700-5p, hsa-miR-4709-5p, hsa-miR-4711-3p,
hsa-miR-4713-5p, hsa-miR-4716-3p, hsa-miR-4717-5p, hsa-miR-4720-3p, hsa-miR-4721, hsa-miR-4725-3p, hsa-miR-4726-3p, hsa-miR-4726-5p, hsa-miR-4727-3p, hsa-miR-4728-5p, hsa-miR-4733-3p, hsa-miR-4738-3p, hsa-miR-4739, hsa-miR-4742-3p, hsa-miR-4742-5p, hsa-miR-4745-3p, hsa-miR-4745-5p, hsa-miR-4747-3p, hsa-miR-4747-5p, hsa-miR-4749-3p, hsa-miR-4752, hsa-miR-4753-5p, hsa-miR-4755-5p, hsa-miR-4756-3p, hsa-miR-4756-5p,
hsa-miR-4758-5p, hsa-miR-4759, hsa-miR-4763-3p, hsa-miR-4765, hsa-miR-4770, hsa-miR-4775, hsa-miR-4780, hsa-miR-4782-3p, hsa-miR-4793-3p, hsa-miR-4796-3p, hsa-miR-4799-5p, hsa-miR-4804-3p, hsa-miR-484, hsa-miR-485-3p, hsa-miR-485-5p, hsa-miR-486-3p, hsa-miR-490-3p, hsa-miR-490-5p, hsa-miR-491-5p, hsa-miR-493-5p, hsa-miR-495-3p, hsa-miR-496, hsa-miR-498-5p, hsa-miR-5003-3p, hsa-miR-5006-3p,
hsa-miR-5010-3p, hsa-miR-5011-5p, hsa-miR-502-5p, hsa-miR-505-3p, hsa-miR-506-5p, hsa-miR-508-3p, hsa-miR-508-5p, hsa-miR-5088-5p, hsa-miR-5089-3p, hsa-miR-509-3-5p, hsa-miR-509-5p, hsa-miR-5090, hsa-miR-5093, hsa-miR-512-5p, hsa-miR-513a-3p, hsa-miR-513c-3p, hsa-miR-5186, hsa-miR-518a-5p, hsa-miR-518c-5p, hsa-miR-5190, hsa-miR-5193, hsa-miR-5194, hsa-miR-5196-5p, hsa-miR-5197-3p, hsa-miR-519a-3p,
hsa-miR-519b-3p, hsa-miR-519c-3p, hsa-miR-519d-3p, hsa-miR-520a-3p, hsa-miR-520b-3p, hsa-miR-520c-3p, hsa-miR-520d-3p, hsa-miR-520d-5p, hsa-miR-520e-3p, hsa-miR-520f-5p, hsa-miR-520g-3p, hsa-miR-520h, hsa-miR-524-5p, hsa-miR-526b-3p, hsa-miR-526b-5p, hsa-miR-527, hsa-miR-532-3p, hsa-miR-539-3p, hsa-miR-539-5p, hsa-miR-543, hsa-miR-544a, hsa-miR-545-3p, hsa-miR-545-5p, hsa-miR-548a-5p, hsa-miR-548ab,
hsa-miR-548ac, hsa-miR-548ad-5p, hsa-miR-548ae-3p, hsa-miR-548ae-5p, hsa-miR-548ah-3p, hsa-miR-548aj-3p, hsa-miR-548aj-5p, hsa-miR-548ak, hsa-miR-548am-3p, hsa-miR-548am-5p, hsa-miR-548ap-5p, hsa-miR-548aq-3p, hsa-miR-548aq-5p, hsa-miR-548ar-3p, hsa-miR-548ar-5p, hsa-miR-548as-3p, hsa-miR-548as-5p, hsa-miR-548au-5p, hsa-miR-548av-5p, hsa-miR-548aw, hsa-miR-548ay-5p, hsa-miR-548b-5p, hsa-miR-548bb-3p, hsa-miR-548bb-5p, hsa-miR-548c-5p,
hsa-miR-548d-3p, hsa-miR-548d-5p, hsa-miR-548e-5p, hsa-miR-548f-5p, hsa-miR-548g-5p, hsa-miR-548h-3p, hsa-miR-548h-5p, hsa-miR-548i, hsa-miR-548j-3p, hsa-miR-548j-5p, hsa-miR-548k, hsa-miR-548l, hsa-miR-548o-3p, hsa-miR-548o-5p, hsa-miR-548v, hsa-miR-548w, hsa-miR-548x-3p, hsa-miR-548x-5p, hsa-miR-548y, hsa-miR-548z, hsa-miR-552-5p, hsa-miR-555, hsa-miR-5572, hsa-miR-5581-3p, hsa-miR-5582-3p,
hsa-miR-5582-5p, hsa-miR-5584-5p, hsa-miR-5586-3p, hsa-miR-5586-5p, hsa-miR-559, hsa-miR-5590-3p, hsa-miR-5590-5p, hsa-miR-5681b, hsa-miR-5692a, hsa-miR-5692b, hsa-miR-5692c, hsa-miR-570-3p, hsa-miR-574-3p, hsa-miR-574-5p, hsa-miR-577, hsa-miR-580-3p, hsa-miR-584-5p, hsa-miR-586, hsa-miR-591, hsa-miR-595, hsa-miR-598-3p, hsa-miR-603, hsa-miR-605-3p, hsa-miR-607, hsa-miR-6077,
hsa-miR-6079, hsa-miR-608, hsa-miR-6083, hsa-miR-6088, hsa-miR-609, hsa-miR-612, hsa-miR-6124, hsa-miR-6126, hsa-miR-615-3p, hsa-miR-616-5p, hsa-miR-619-3p, hsa-miR-619-5p, hsa-miR-623, hsa-miR-624-3p, hsa-miR-625-5p, hsa-miR-627-3p, hsa-miR-627-5p, hsa-miR-629-3p, hsa-miR-629-5p, hsa-miR-633, hsa-miR-645, hsa-miR-646, hsa-miR-648, hsa-miR-6501-3p, hsa-miR-6502-3p,
hsa-miR-6504-3p, hsa-miR-6507-3p, hsa-miR-6508-3p, hsa-miR-651-3p, hsa-miR-651-5p, hsa-miR-6512-3p, hsa-miR-656-3p, hsa-miR-663a, hsa-miR-670-3p, hsa-miR-670-5p, hsa-miR-671-5p, hsa-miR-6715b-5p, hsa-miR-6720-5p, hsa-miR-6721-5p, hsa-miR-6729-5p, hsa-miR-6733-5p, hsa-miR-6734-5p, hsa-miR-6737-5p, hsa-miR-6738-5p, hsa-miR-6739-5p, hsa-miR-6743-5p, hsa-miR-6744-5p, hsa-miR-6747-3p, hsa-miR-6747-5p, hsa-miR-6749-3p,
hsa-miR-6752-3p, hsa-miR-6754-5p, hsa-miR-6755-3p, hsa-miR-6755-5p, hsa-miR-6756-3p, hsa-miR-6760-5p, hsa-miR-6764-3p, hsa-miR-6764-5p, hsa-miR-6766-3p, hsa-miR-6768-3p, hsa-miR-6770-5p, hsa-miR-6775-5p, hsa-miR-6777-3p, hsa-miR-6778-5p, hsa-miR-6779-3p, hsa-miR-6779-5p, hsa-miR-6780a-5p, hsa-miR-6780b-3p, hsa-miR-6780b-5p, hsa-miR-6785-5p, hsa-miR-6787-5p, hsa-miR-6791-5p, hsa-miR-6792-3p, hsa-miR-6793-3p, hsa-miR-6794-5p,
hsa-miR-6795-5p, hsa-miR-6796-3p, hsa-miR-6799-5p, hsa-miR-6805-5p, hsa-miR-6807-3p, hsa-miR-6809-5p, hsa-miR-6812-5p, hsa-miR-6816-3p, hsa-miR-6818-5p, hsa-miR-6819-5p, hsa-miR-6820-3p, hsa-miR-6820-5p, hsa-miR-6824-3p, hsa-miR-6830-3p, hsa-miR-6832-3p, hsa-miR-6835-3p, hsa-miR-6835-5p, hsa-miR-6839-3p, hsa-miR-6840-3p, hsa-miR-6841-5p, hsa-miR-6845-3p, hsa-miR-6847-5p, hsa-miR-6849-3p, hsa-miR-6852-5p, hsa-miR-6854-3p,
hsa-miR-6855-5p, hsa-miR-6857-5p, hsa-miR-6859-3p, hsa-miR-6867-5p, hsa-miR-6868-3p, hsa-miR-6869-5p, hsa-miR-6871-5p, hsa-miR-6872-3p, hsa-miR-6878-5p, hsa-miR-6881-5p, hsa-miR-6883-5p, hsa-miR-6884-3p, hsa-miR-6885-3p, hsa-miR-6885-5p, hsa-miR-6887-5p, hsa-miR-6888-5p, hsa-miR-6891-5p, hsa-miR-7-5p, hsa-miR-708-5p, hsa-miR-7106-5p, hsa-miR-7107-5p, hsa-miR-7108-5p, hsa-miR-7109-5p, hsa-miR-711, hsa-miR-7151-3p,
hsa-miR-7153-3p, hsa-miR-7159-5p, hsa-miR-7160-3p, hsa-miR-744-5p, hsa-miR-758-5p, hsa-miR-760, hsa-miR-766-3p, hsa-miR-766-5p, hsa-miR-769-3p, hsa-miR-770-5p, hsa-miR-7845-5p, hsa-miR-7849-3p, hsa-miR-7851-3p, hsa-miR-7977, hsa-miR-8052, hsa-miR-8053, hsa-miR-8054, hsa-miR-8056, hsa-miR-8062, hsa-miR-8063, hsa-miR-8073, hsa-miR-8080, hsa-miR-8081, hsa-miR-8083, hsa-miR-8087,
hsa-miR-8089, hsa-miR-8485, hsa-miR-874-3p, hsa-miR-875-5p, hsa-miR-877-3p, hsa-miR-885-5p, hsa-miR-891a-3p, hsa-miR-891b, hsa-miR-892b, hsa-miR-892c-5p, hsa-miR-9-5p, hsa-miR-922, hsa-miR-924, hsa-miR-92a-2-5p, hsa-miR-92a-3p, hsa-miR-92b-3p, hsa-miR-93-3p, hsa-miR-93-5p, hsa-miR-937-5p, hsa-miR-941, hsa-miR-96-5p, hsa-miR-98-5p, hsa-miR-99b-5p

microRNA set: protein-DNA complex (GO:0032993)
